Organism: Bos taurus
Source: Gene Ontology annotations
Aspect: biological process
Evidence codes: IBA biological aspect of ancestor; IEA electronic annotation; ISS sequence or structural similarity

Genes annotated directly (3):
- F1ML34: involved in, IEA; IBA
- PPT1 (palmitoyl-protein thioesterase 1): involved in, ISS
- SNX5 (sorting nexin 5): involved in, IEA; ISS; IBA

Further genes annotated to more specific terms (4):
- DOCK2 (dedicator of cytokinesis 2)
- KCNN4 (potassium calcium-activated channel subfamily N member 4)
- MAPKAPK3 (MAPK activated protein kinase 3)
- PYCARD (PYD and CARD domain containing)

GO term: pinocytosis
An endocytosis process that results in the uptake of liquid material by cells from their external environment; literally 'cell drinking'. Liquid is enclosed in vesicles, called pinosomes, formed by invagination of the plasma membrane.
Identifier: GO:0006907
Synonyms: fluid-phase endocytosis
Parent terms: is a endocytosis
Child terms with annotated genes: macropinocytosis (4)
